cytoplasmic side of lysosomal membrane
Mus musculus, Gene Ontology annotations

The leaflet of the lysosomal membrane that faces the cytoplasm, including any protein embedded in, attached to, or peripherally associated with it.

Identifier: GO:0098574
Synonyms: external leaflet of lysosomal membrane; external side of lysosomal membrane
Parent terms: is a cytoplasmic side of membrane; part of lysosomal membrane
Aspect: cellular component
Evidence codes: IBA biological aspect of ancestor; IEA electronic annotation; ISO sequence orthology; ISS sequence or structural similarity; NAS non-traceable author statement

Genes annotated directly (13):
- Bloc1s1 (biogenesis of lysosomal organelles complex-1, subunit 1): located in, NAS PMID:25898167
- Bloc1s2 (biogenesis of lysosomal organelles complex-1, subunit 2): located in, NAS PMID:25898167
- Borcs5 (BLOC-1 related complex subunit 5): is active in, IBA | located in, NAS PMID:25898167; ISS; IEA; ISO
- Borcs6 (BLOC-1 related complex subunit 6): located in, NAS PMID:25898167
- Borcs7 (BLOC-1 related complex subunit 7): located in, NAS PMID:25898167
- Borcs8 (BLOC-1 related complex subunit 8): located in, NAS PMID:25898167
- Cdip1 (cell death inducing Trp53 target 1): is active in, IBA | located in, ISS; IEA; ISO
- Gfap (glial fibrillary acidic protein): located in, ISO; IEA
- Kxd1 (KxDL motif containing 1): located in, NAS PMID:25898167
- Litaf (LPS-induced TN factor): is active in, IBA | located in, ISS; IEA; ISO
- Litafd (LITAF domain containing): is active in, IBA
- Npc1 (NPC intracellular cholesterol transporter 1): is active in, IEA; ISO
- Snapin (SNAP-associated protein): located in, NAS PMID:25898167

Complexes and other annotated entities (1):
- BORC complex: located in, NAS PMID:25898167
